Organism: Drosophila melanogaster
Source: FlyEnrichr library GO Biological Process 2018
Set type: genes annotated to a Gene Ontology biological process

Genes (9):
- APC4 (Anaphase Promoting Complex subunit 4)
- APC7 (Anaphase Promoting Complex subunit 7)
- Cdc16 (Cell division cycle 16)
- Cdc23 (Cell division cycle 23)
- ida (imaginal discs arrested)
- Invadolysin (invadolysin)
- lmgA (lemming A)
- sgg (shaggy)
- vih (vihar)

Gene list: positive regulation of mitotic sister chromatid separation (GO:1901970)
